Gene set: PMC6627192 F4a
Species: Homo sapiens
Database: Enrichr library PFOCR Pathways 2023
Study: PMC6627192
Set type: genes read from a pathway figure of a published paper
Resource: https://pfocr.wikipathways.org/

Genes (25):
- MCM10 (minichromosome maintenance 10 replication initiation factor)
- MT2A (metallothionein 2A)
- TSC22D3 (TSC22 domain family member 3)
- KIF23 (kinesin family member 23)
- GINS1 (GINS complex subunit 1)
- CDKN3 (cyclin dependent kinase inhibitor 3)
- JUNB (JunB proto-oncogene, AP-1 transcription factor subunit)
- CDC6 (cell division cycle 6)
- MARK1 (microtubule affinity regulating kinase 1)
- CCNA2 (cyclin A2)
- JUN (Jun proto-oncogene, AP-1 transcription factor subunit)
- RBL1 (RB transcriptional corepressor like 1)
- JUND (JunD proto-oncogene, AP-1 transcription factor subunit)
- AHR (aryl hydrocarbon receptor)
- NUSAP1 (nucleolar and spindle associated protein 1)
- DOCK7 (dedicator of cytokinesis 7)
- RORA (RAR related orphan receptor A)
- SHCBP1 (SHC binding and spindle associated 1)
- CEP55 (centrosomal protein 55)
- PRR11 (proline rich 11)
- E2F7 (E2F transcription factor 7)
- GMNN (geminin DNA replication inhibitor)
- CCNE2 (cyclin E2)
- MECOM (MDS1 and EVI1 complex locus)
- E2F8 (E2F transcription factor 8)
